Organism: Homo sapiens
Source: Rat Genome Database disease ontology annotations
Further genes annotated only to more specific terms: 456
Evidence codes: EXP inferred from experiment; IAGP association of genotype and phenotype; IDA direct assay; IEP expression pattern

Genes annotated directly (42):
- ABCC9 (ATP binding cassette subfamily C member 9): IAGP from ClinVar PMID:22608503
- ATP1A3 (ATPase Na+/K+ transporting subunit alpha 3): IAGP from ClinVar PMID:25741868
- AVP (arginine vasopressin): EXP from CTD PMID:3567260
- BDNF (brain derived neurotrophic factor): EXP from CTD PMID:14708030
- CACNA1H (calcium voltage-gated channel subunit alpha1 H): IAGP from ClinVar PMID:15048902
- CLN8 (CLN8 transmembrane ER and ERGIC protein): IAGP from ClinVar PMID:25741868
- COL21A1 (collagen type XXI alpha 1 chain): IAGP PMID:24132900
- CPLX1 (complexin 1): EXP from CTD PMID:14708030
- CPLX2 (complexin 2): EXP from CTD PMID:14708030
- DISC1 (DISC1 scaffold protein): IAGP PMID:10814723 | susceptibility, IAGP PMID:15386212
- DLAT (dihydrolipoamide S-acetyltransferase): IAGP from ClinVar PMID:25741868
- DMD (dystrophin): IAGP from ClinVar PMID:25741868
- DRD5 (dopamine receptor D5): EXP from CTD PMID:14708030
- DYNC2I1 (dynein 2 intermediate chain 1): IAGP from ClinVar PMID:25741868
- EARS2 (glutamyl-tRNA synthetase 2, mitochondrial): IAGP from ClinVar PMID:22492562
- FBXW4 (F-box and WD repeat domain containing 4): IAGP from ClinVar PMID:25741868
- GDI1 (GDP dissociation inhibitor 1): IDA PMID:20421581
- GRIN1 (glutamate ionotropic receptor NMDA type subunit 1): EXP from CTD PMID:14708030
- HTR1B (5-hydroxytryptamine receptor 1B): EXP from CTD PMID:14708030
- HTR2A (5-hydroxytryptamine receptor 2A): EXP from CTD PMID:14708030
- KCNH2 (potassium voltage-gated channel subfamily H member 2): IAGP from ClinVar PMID:10973849
- LRSAM1 (leucine rich repeat and sterile alpha motif containing 1): IAGP from ClinVar PMID:25741868
- MCPH1 (microcephalin 1): IAGP from ClinVar PMID:28492532
- MT2A (metallothionein 2A): IEP PMID:18992145
- MT3 (metallothionein 3): IEP PMID:18992145
- MTO1 (mitochondrial tRNA translation optimization 1): IAGP from ClinVar PMID:22608499
- NEXMIF (neurite extension and migration factor): IAGP from ClinVar PMID:25741868
- NR3C1 (nuclear receptor subfamily 3 group C member 1): EXP from CTD PMID:14708030
- NRG1 (neuregulin 1): susceptibility, IAGP PMID:16082692
- NTRK1 (neurotrophic receptor tyrosine kinase 1): EXP from CTD PMID:14708030
- POLG (DNA polymerase gamma, catalytic subunit): IAGP from ClinVar PMID:11431686
- PRSS12 (serine protease 12): IAGP from ClinVar PMID:25741868
- PVALB (parvalbumin): EXP from CTD PMID:14708030
- RBM12 (RNA binding motif protein 12): EXP from CTD PMID:28628109
- RPS6KA3 (ribosomal protein S6 kinase A3): IAGP from ClinVar PMID:25741868
- SCN4A (sodium voltage-gated channel alpha subunit 4): IAGP from ClinVar PMID:1310898
- SELENBP1 (selenium binding protein 1): EXP from CTD PMID:18163446
- SHANK3 (SH3 and multiple ankyrin repeat domains 3): IAGP from ClinVar PMID:24759409; IAGP from ClinVar PMID:25741868
- SLC6A1 (solute carrier family 6 member 1): IAGP from ClinVar PMID:28492532
- SNAP25 (synaptosome associated protein 25): EXP from CTD PMID:14708030
- TPH2 (tryptophan hydroxylase 2): IAGP PMID:24491795
- VCP (valosin containing protein): IAGP from ClinVar PMID:28492532

Genes annotated directly: IAGP from ClinVar (9):
APP, ASH1L, BRWD3, CAMTA1, DSCAM, HNRNPU, RCL1, TCF4, WASF1

Shown not to apply (1):
- NRG1 : no association, IAGP PMID:20182055

Disease: psychotic disorder
A cognitive disorder that involves abnormal thinking and perceptions resulting in a disconnection with reality.
Identifier: DOID:2468
Synonyms: brief reactive psychoses; brief reactive psychosis; psychoses; psychosis; psychotic disorders
Parent terms: is a cognitive disorder; is a Schizophrenia Spectrum and Other Psychotic Disorders
Child terms with annotated genes: X-linked intellectual disability-psychosis-macroorchidism syndrome (3); schizoaffective disorder (1); schizophrenia (414); substance-induced psychosis (99); Methylenetetrahydrofolate Reductase Deficiency (5)
